Organism: Homo sapiens
Source: TransmiR v3, ChIP-seq

Level 1: binding at a predicted promoter (31):
- hsa-mir-23b
- hsa-mir-466
- hsa-mir-3059
- hsa-mir-8063
- hsa-mir-24-1
- hsa-mir-4253
- hsa-mir-3648-2
- hsa-mir-874
- hsa-mir-10397
- hsa-mir-27a
- hsa-mir-4436b-1
- hsa-mir-2861
- hsa-mir-24-2
- hsa-mir-6799
- hsa-mir-27b
- hsa-mir-5093
- hsa-mir-9898
- hsa-mir-3910-1
- hsa-mir-1538
- hsa-mir-10396a
- hsa-mir-23a
- hsa-mir-2278
- hsa-mir-6508
- hsa-mir-6124
- hsa-mir-3164
- hsa-mir-3183
- hsa-mir-6081
- hsa-mir-3960
- hsa-mir-12136
- hsa-mir-4740
- hsa-mir-4701

Level 2: binding at a promoter supported by high-throughput data (3):
- hsa-mir-3193
- hsa-mir-6726
- hsa-mir-3941

Transcription factor: TBX5 (T-box transcription factor 5)
